# Nup 107-160 subcomplex

Organism: Homo sapiens
Source: Harmonizome dataset CORUM Protein Complexes
Set type: protein complex
Association: protein-protein complex associations from curated complexes
Measurement: association by literature curation

Genes (9):
NUP107, NUP133, NUP160, NUP37, NUP43, NUP85, NUP98, SEC13, SEH1L

Link: http://mips.helmholtz-muenchen.de/genre/proj/corum/complexdetails.html?id=87
